# Congenital muscular dystrophy

Organism: Homo sapiens
Source: Harmonizome dataset ClinVar Gene-Phenotype Associations
Set type: phenotype
Association: gene-phenotype associations by crowd-sourced curation
Measurement: genetic association by literature curation

A muscular dystrophy that is an autosomal recessive disorder present at birth, which may result in contractures, scoliosis, respiratory and swallowing difficulties, and foot deformities. (Human Disease Ontology, DOID_0050557)

Genes (7):
ITGA7, POMT2, POMT1, POMGNT1, COL6A2, COL6A3, LAMA2

Link: http://purl.bioontology.org/ontology/SNOMEDCT/240059009
